Organism: Mus musculus
Source: MSigDB 2026.2.Mm, GO molecular function

Members (209):
Ash1l, Ash2l, Atf2, Atm, Atr, Atxn3, Aurka, Aurkb, Bap1, Baz1b, Brca2, Brd1, Brpf1, Brpf3, Bub1, Carm1, Cdk1, Cdk2, Cdk5, Cdk9, Chek1, Clock, Crebbp, Dcaf1, Dot1l,
Dtx3l, Ehmt1, Ehmt2, Ep300, Eya1, Eya2, Eya3, Ezh1, Ezh2, Fbl, Fbll1, G2e3, Gtf3c4, Haspin, Hat1, Hdac1, Hdac10, Hdac11, Hdac2, Hdac3, Hdac4, Hdac5, Hdac6, Hdac7, Hdac8,
Hdac9, Hipk4, Hltf, Hr, Huwe1, Ing3, Ing4, Jade1, Jade2, Jak2, Jarid2, Jmjd1c, Jmjd6, Kat14, Kat2a, Kat2b, Kat5, Kat6a, Kat6b, Kat7, Kat8, Kdm1a, Kdm1b, Kdm2a, Kdm2b,
Kdm3a, Kdm3b, Kdm4a, Kdm4b, Kdm4c, Kdm4d, Kdm5a, Kdm5b, Kdm5c, Kdm5d, Kdm6a, Kdm6b, Kdm7a, Kdm8, Kmt2a, Kmt2b, Kmt2c, Kmt2d, Kmt2e, Kmt5a, Kmt5b, Kmt5c, Map3k7, Mcm3ap, Meaf6,
Mecom, Med24, Mettl23, Mettl8, Mier1, Mier2, Msl2, Mst1, Mta2, Mysm1, N6amt1, Naa40, Naa50, Naa60, Nat8f3, Nat8f7, Ncoa3, Nsd1, Nsd2, Nsd3, Ntmt1, Oga, Padi2, Padi4, Pcgf3,
Pcgf5, Phf10, Phf2, Phf7, Phf8, Pkm, Pkn1, Prdm13, Prdm16, Prdm2, Prdm6, Prdm8, Prdm9, Prkaa1, Prkaa2, Prkaca, Prkca, Prkcb, Prkdc, Prmt1, Prmt2, Prmt3, Prmt5, Prmt6, Prmt7,
Prmt8, Prmt9, Rad23a, Rad23b, Riox1, Riox2, Rnf168, Rnf2, Rnf20, Rps6ka4, Rps6ka5, Rsbn1, Setbp1, Setd1a, Setd1b, Setd2, Setd3, Setd4, Setd5, Setd6, Setd7, Setdb1, Setdb2, Setmar, Sirt1,
Sirt2, Sirt3, Sirt4, Sirt5, Sirt6, Sirt7, Slk, Smyd1, Smyd2, Smyd3, Smyd5, Suds3, Suv39h1, Suv39h2, Suz12, Tada2a, Taf1, Taf10, Taf9, Tgm2, Trim37, Trp53bp1, Ubr2, Uhrf1, Usp16,
Usp22, Usp3, Usp36, Usp49, Usp51, Usp7, Uty, Vrk1, Wdr5

Gene set: GOMF_HISTONE_MODIFYING_ACTIVITY
histone modifying activity
Exact source: GO:0140993
